Ubiquitin-binding zinc fingers
Homo sapiens, HGNC gene groups

The ubiquitin-binding zinc finger (UBZ) is a type of zinc-coordinating β-β-α fold domain found mainly in proteins involved in DNA repair and transcriptional regulation.

Identifier: HGNC group 3728
Parent terms: subgroup of Zinc fingers
Child terms with annotated genes: Zinc fingers UBZ1 CCHH-type (5); Zinc fingers UBZ4 CCHC-type (8); Zinc fingers UBZ3 CCHH-type (1); Zinc fingers UBZ2 CCHC-type (1)

Zinc fingers UBZ1 CCHH-type (5):
- TBKBP1 (TBK1 binding protein 1)
- TANK (TRAF family member associated NFKB activator)
- CALCOCO2 (calcium binding and coiled-coil domain 2)
- CALCOCO1 (calcium binding and coiled-coil domain 1)
- TAX1BP1 (Tax1 binding protein 1)

Zinc fingers UBZ4 CCHC-type (8):
- DCLRE1A (DNA cross-link repair 1A)
- WRNIP1 (WRN helicase interacting protein 1)
- POLK (DNA polymerase kappa)
- SPRTN (SprT-like N-terminal domain)
- FAN1 (FANCD2 and FANCI associated nuclease 1)
- SLX4 (SLX4 structure-specific endonuclease subunit)
- UIMC1 (ubiquitin interaction motif containing 1)
- RAD18 (RAD18 E3 ubiquitin protein ligase)

Zinc fingers UBZ3 CCHH-type (1):
POLH

Zinc fingers UBZ2 CCHC-type (1):
FAAP20
